positive regulation of behavioral fear response
Danio rerio, Gene Ontology annotations

Any process that activates or increases the frequency, rate or extent of behavioral fear response.

Identifier: GO:2000987
Synonyms: positive regulation of behavioural fear response
Parent terms: is a positive regulation of defense response; is a positive regulation of behavior; is a positive regulation of fear response; is a regulation of behavioral fear response
Regulates: positively regulates behavioral fear response
Aspect: biological process
Evidence codes: IBA biological aspect of ancestor

Genes annotated directly (1):
- grp (gastrin-releasing peptide): involved in, IBA
